cation:chloride symporter activity
Homo sapiens, miEAA, miRPathDB GO Molecular function mature

microRNAs (2):
- hsa-miR-5702
- hsa-miR-491-5p
